# Non-Stat, Jak dependent pathway

Organism: Rattus norvegicus
Source: Rat Genome Database Pathway Ontology annotations
Evidence codes: ISO sequence orthology; ISS sequence or structural similarity

Those pathways dependent on activation by JAK kinases but independent of Stat proteins.

Genes annotated directly (2):
- Jak1 (Janus kinase 1): ISS PMID:12884916
- Tyk2 (tyrosine kinase 2): ISO PMID:12884916

Identifier: PW:0000368
Parent terms: is a tyrosine-specific protein kinase mediated signaling pathway
